# regulation of inclusion body assembly

Organism: Canis lupus familiaris
Source: Gene Ontology annotations
Aspect: biological process
Evidence codes: IBA biological aspect of ancestor; IEA electronic annotation

Any process that modulates the rate, frequency, or extent of inclusion body assembly. Inclusion body assembly is the aggregation, arrangement and bonding together of a set of components to form an inclusion body.

Genes annotated directly (1):
- BAG5 (BAG cochaperone 5): involved in, IBA; IEA

Further genes annotated to more specific terms (7):
- CLU (clusterin)
- DNAJA4 (DnaJ heat shock protein family (Hsp40) member A4)
- DNAJB1 (DnaJ heat shock protein family (Hsp40) member B1)
- DNAJB8 (DnaJ heat shock protein family (Hsp40) member B8)
- DYRK1A (dual specificity tyrosine phosphorylation regulated kinase 1A)
- HSPA2 (heat shock protein family A (Hsp70) member 2)
- SORL1 (sortilin related receptor 1)

Identifier: GO:0090083
Parent terms: is a regulation of cellular component biogenesis; is a regulation of cellular component organization
Regulates: regulates inclusion body assembly
Child terms with annotated genes: negative regulation of inclusion body assembly (5); positive regulation of inclusion body assembly (1); regulation of neurofibrillary tangle assembly (3)
